# cyclin-dependent protein kinase activity

Organism: Sus scrofa
Source: Gene Ontology annotations
Aspect: molecular function
Evidence codes: IEA electronic annotation

Cyclin-dependent catalysis of the phosphorylation of an amino acid residue in a protein, usually according to the reaction: a protein + ATP = a phosphoprotein + ADP.

Genes annotated directly (3):
- CDK2 (cyclin dependent kinase 2): enables, IEA
- CDK1 (cyclin dependent kinase 1): enables, IEA
- CDK10 (cyclin dependent kinase 10): enables, IEA

Further genes annotated to more specific terms (27):
- CCND3 (cyclin D3)
- CCNK (cyclin K)
- CDK11 (cyclin dependent kinase 11)
- CDK12 (cyclin dependent kinase 12)
- CDK13 (cyclin dependent kinase 13)
- CDK14 (cyclin dependent kinase 14)
- CDK15 (cyclin dependent kinase 15)
- CDK16 (cyclin dependent kinase 16)
- CDK17 (cyclin dependent kinase 17)
- CDK18 (cyclin dependent kinase 18)
- CDK19 (cyclin dependent kinase 19)
- CDK20 (cyclin dependent kinase 20)
- CDK3 (cyclin dependent kinase 3)
- CDK4 (cyclin dependent kinase 4)
- CDK6 (cyclin dependent kinase 6)
- CDK7 (cyclin dependent kinase 7)
- CDK8 (cyclin dependent kinase 8)
- CDK9 (cyclin dependent kinase 9)
- CDKL1 (cyclin dependent kinase like 1)
- CDKL2 (cyclin dependent kinase like 2)
- CDKL3 (cyclin dependent kinase like 3)
- CDKL4 (cyclin dependent kinase like 4)
- CDKL5 (cyclin dependent kinase like 5)
- LOC100513119 (cyclin-dependent kinase 20-like)
- LOC110258060 (cyclin-dependent kinase 20)
- MOK (MOK protein kinase)
- VRK3 (VRK serine/threonine kinase 3)

Identifier: GO:0097472
Parent terms: is a protein kinase activity
Child terms with annotated genes: cyclin-dependent protein serine/threonine kinase activity (30)
